TISSUES Text-mining Tissue Protein Expression Evidence Scores
Organism: Homo sapiens
Source: Harmonizome
gene-tissue co-occurrence scores from text-mining biomedical abstracts

nci-h838 cell: SCN3A, SCN8A, SRC, ICAM1
  Human lung adenocarcinoma; non-small cell lung cancer cell line; tumor stage 3B; derived from metastatic site: lymph node. (BRENDA Tissue and Enzyme Source Ontology, BTO_0003239)
breast fibroadenoma cell: FN1
  A common benign (not malignant) tumor of the breast. Usually called simply a fibroadenoma. (BRENDA Tissue and Enzyme Source Ontology, BTO_0002843)
nci-h125 cell: FECH, EGFR
  Human lung adenocarcinoma non-small cell lung cancer cell line. (BRENDA Tissue and Enzyme Source Ontology, BTO_0003010)
nci-h510 cell: TRPC7, MAPK8, KNG1, JUN
  Small cell lung cancer cell line. (BRENDA Tissue and Enzyme Source Ontology, BTO_0003023)
left testicular vein: SHBG, TRH
  A vein that drains the left pampiniform plexus and empties into the left renal vein. (BRENDA Tissue and Enzyme Source Ontology, BTO_0002680)
nci-h1915 cell: FUT4, PROM1
  Human non-small cell lung cancer cell line. (BRENDA Tissue and Enzyme Source Ontology, BTO_0004426)
proximal deep inguinal lymph node: SCN10A, KLK3
  One of the deep inguinal lymph nodes located in or adjacent to the femoral canal; sometimes mistaken for a femoral hernia when enlarged. (BRENDA Tissue and Enzyme Source Ontology, BTO_0004550)
saphenous vein endothelial cell line: CDH5, HBA1, HBA2, VWF, ICAM1, FN1
adventitious root culture: RB1, DECR1
  Leaf and stem explants cultured on MS (Murashige and Skoog) medium supplemented with various auxins. (BRENDA Tissue and Enzyme Source Ontology, BTO_0005274)
fanconi anemia lymphoid cell line: BRCA2, FANCA
nci-n417 cell: DUS2, FOXP1
  Small cell lung cancer cell line. (BRENDA Tissue and Enzyme Source Ontology, BTO_0003028)
lateral hypodermal chord: TPT1
  Dorsal, ventral or lateral longitudinal thickenings of the hypodermis, generally internal. (BRENDA Tissue and Enzyme Source Ontology, BTO_0002275)
askin's tumor cell: EWSR1
  Peripheral neuroepithelioma of the chest wall. (BRENDA Tissue and Enzyme Source Ontology, BTO_0004260)
leydig cell tumor cell: TNP2
  The most common nongerminal tumor of the testis, derived from the Leydig cells of the testis; such tumors are rarely malignant. (BRENDA Tissue and Enzyme Source Ontology, BTO_0002687)
nci-h460m cell: ITIH3, AMBP
  Metastatic subclone of NCI-H460 cell line. (BRENDA Tissue and Enzyme Source Ontology, BTO_0002836)
juice vesicle: ACO2, MACF1
  The membranous and fluid-filled cell in a plant. (BRENDA Tissue and Enzyme Source Ontology, BTO_0000940)
plant vascular cell: ESR2
  Plant vascular cells originate from procambial cells, which are vascular stem cells. (BRENDA Tissue and Enzyme Source Ontology, BTO_0004501)
oropharyngeal squamous cell carcinoma cell: GALR1, TP53, RB1, IGF1R, STAT1
embryonic hippocampal cell line: VDR, STAT3, PCNA, NGF, CASP3
axopodium: PIGY, TUBA1A, HSP90AA1, CSN2, USP9X, MGAM
  A long and slender, semipermanent type of locomotor pseudopodium that has a central axial filament composed of a bundle of microtubules. (BRENDA Tissue and Enzyme Source Ontology, BTO_0002611)
